Organism: Homo sapiens
Source: miEAA, miRWalk GO mature

microRNAs (32):
- hsa-miR-143-3p
- hsa-miR-204-5p
- hsa-miR-125a-5p
- hsa-miR-100-5p
- hsa-miR-320a-3p
- hsa-miR-132-3p
- hsa-miR-203a-3p
- hsa-miR-17-5p
- hsa-miR-146b-5p
- hsa-miR-30a-5p
- hsa-let-7b-5p
- hsa-let-7c-5p
- hsa-miR-449c-5p
- hsa-miR-296-3p
- hsa-miR-335-5p
- hsa-let-7a-5p
- hsa-miR-16-5p
- hsa-miR-26b-5p
- hsa-miR-744-5p
- hsa-miR-1908-5p
- hsa-miR-101-3p
- hsa-miR-10a-5p
- hsa-miR-99a-5p
- hsa-miR-128-3p
- hsa-miR-181a-5p
- hsa-miR-124-3p
- hsa-miR-3934-5p
- hsa-miR-137-3p
- hsa-miR-21-5p
- hsa-miR-98-5p
- hsa-miR-652-3p
- hsa-miR-19a-3p

microRNA set: GO0031622 positive regulation of fever generation
